Disease: combined oxidative phosphorylation deficiency 28
Species: Drosophila melanogaster
Database: Alliance of Genome Resources disease annotations
Description: A combined oxidative phosphorylation deficiency that has material basis in homozygous or compound heterozygous mutation in the SLC25A26 gene on chromosome 3p14.1.
Identifier: DOID:0111470
Synonyms: COXPD28; neonatal severe cardiopulmonary failure due to mitochondrial methylation defect
Parent terms: is a autosomal recessive disease; is a combined oxidative phosphorylation deficiency
Evidence codes: IEA electronic annotation

Associated genes (1):
- CG4743 (uncharacterized protein): implicated, CEA (CG4743<A123V>) PMID:33608280; CEA (TI{TI}CG4743<null>) PMID:33608280; CEA (CG4743<P223L>) PMID:33608280; 2 more | implicated via orthology, IEA based on SLC25A26 (Hsa)
